histone deacetylase binding (GO:0042826)
Danio rerio, FishEnrichr library GO Molecular Function 2018

Set type: genes annotated to a Gene Ontology molecular function

Genes (23):
- bltp3a (bridge-like lipid transfer protein family member 3A)
- brms1 (BRMS1 transcriptional repressor and anoikis regulator)
- brms1la (BRMS1 like transcriptional repressor a)
- brms1lb (BRMS1 like transcriptional repressor b)
- mef2aa (myocyte enhancer factor 2aa)
- mef2ab (myocyte enhancer factor 2ab)
- mef2b (myocyte enhancer factor 2b)
- mef2ca (myocyte enhancer factor 2ca)
- mef2cb (myocyte enhancer factor 2cb)
- mef2d (myocyte enhancer factor 2d)
- mier1a (mesoderm induction early response 1a, transcriptional regulator)
- mier1b (mesoderm induction early response 1b, transcriptional regulator)
- mier2 (mesoderm induction early response 1, family member 2)
- mier3a (mesoderm induction early response 1, family member 3 a)
- mier3b (mesoderm induction early response 1, family member 3 b)
- mta1 (metastasis associated 1)
- mta2 (metastasis associated 1 family, member 2)
- mta3 (metastasis associated 1 family, member 3)
- prdm1a (PR domain containing 1a, with ZNF domain)
- prdm1c (PR domain containing 1c, with ZNF domain)
- suds3 (SDS3 homolog, SIN3A corepressor complex component)
- znf703 (zinc finger protein 703)
- znhit1 (zinc finger, HIT-type containing 1)
